# negative regulation of cardiac muscle cell contraction

Organism: Rattus norvegicus
Source: Gene Ontology annotations
Aspect: biological process
Evidence codes: IMP mutant phenotype

Any process that stops, prevents, or reduces the frequency, rate or extent of cardiac muscle cell contraction.

Genes annotated directly (1):
- Adcy10 (adenylate cyclase 10): involved in, IMP PMID:31754830

Further genes annotated to more specific terms (1):
- Bin1 (bridging integrator 1)

Identifier: GO:0106135
Parent terms: is a negative regulation of cellular process; is a negative regulation of cardiac muscle contraction; is a regulation of cardiac muscle cell contraction
Regulates: negatively regulates cardiac muscle cell contraction
Child terms with annotated genes: negative regulation of ventricular cardiac muscle cell action potential (1)
